Organism: Candida albicans SC5314
Source: Gene Ontology annotations
Aspect: biological process
Evidence codes: IEA electronic annotation

Genes annotated directly (1):
- DOM34: acts upstream of or within, IEA

Further genes annotated to more specific terms (19):
- CAALFM_C101160CA (exosome non-catalytic core subunit)
- CAALFM_C105360CA (non-canonical poly(A) polymerase)
- CAALFM_C106540CA (exosome non-catalytic core subunit)
- CAALFM_C109790CA (TRAMP complex RNA-binding subunit)
- CAALFM_C112350WA (exosome catalytic subunit)
- CAALFM_C206660WA (exosome non-catalytic core subunit)
- CAALFM_C209160WA (exosome non-catalytic core subunit)
- CAALFM_C209650WA (uncharacterized protein)
- CAALFM_C305990CA (uncharacterized protein)
- CAALFM_C402090CA (exosome non-catalytic core subunit)
- CAALFM_C403740WA (exosome non-catalytic core subunit)
- CAALFM_C700250CA (uncharacterized protein)
- CAALFM_CR02550CA (exosome non-catalytic core subunit)
- GBP2 (single-stranded telomeric DNA-binding/mRNA-binding protein)
- PAP1 (polynucleotide adenylyltransferase)
- RAT1 (ssRNA exonuclease)
- RRP42 (exosome non-catalytic core subunit)
- RRP6 (exosome nuclease subunit)
- SBP1 (Sbp1p)

GO term: RNA surveillance
A process that identifies and degrades defective or aberrant RNAs.
Identifier: GO:0071025
Synonyms: aberrant RNA catabolic process; RNA quality control
Parent terms: is a RNA catabolic process
Child terms with annotated genes: nuclear RNA surveillance (18); tRNA surveillance (8)
